Fibroblast:Heart
Homo sapiens, Enrichr library CellMarker Augmented 2021

Set type: marker genes of a cell type
Resource: http://biocc.hrbmu.edu.cn/CellMarker/

Genes (96):
FKBP10, TNFRSF12A, ADAMTS7, EVA1A, TIMP2, SNX7, RND3, NECTIN2, HTRA1, TSPAN9, LAMB2, UBTD1, GPX8, MFAP2, LOXL2, KDELR2, LOXL1, TAX1BP3, TEAD2, SRPX, ACTN1, SH3BP4, CKAP4, MPZL1, ARSJ,
TBC1D9, COL4A1, LAPTM4A, LOX, HOMER3, AMOTL2, CRIM1, FKBP9, APP, EPHA2, MYO1B, FSTL1, RGMB, YAP1, VEGFC, GPC1, TPST1, SEMA3C, FBLIM1, SCARF2, TWIST2, ADM, CUEDC1, CDC42EP1, PLOD1,
P3H4, COL13A1, CD151, EXT1, TPBG, CALD1, PTTG1IP, CD276, ANXA5, COL6A1, SH3PXD2B, PARVA, PVR, DKK1, NDST1, PXDN, PALLD, FBN2, TRNP1, ZNF503, WLS, TLE1, SHC1, RAB11FIP5, MATN3,
QSOX1, RCN1, GNG12, PAPSS2, FAM20C, CCND1, SYDE1, MYOF, LAMC1, DOCK1, MARCKS, PXDC1, PERP, SOWAHC, LTBP2, TGFBI, NTN4, SDC1, FAM114A1, SCARB2, ITGB5
